Organism: Homo sapiens
Source: Probes & Drugs

Targets (7):
- CACNA1G (calcium voltage-gated channel subunit alpha1 G): cellular pActivity 6.35
- CACNA1H (calcium voltage-gated channel subunit alpha1 H): cellular pActivity 6.66
- CYP3A4 (cytochrome P450 family 3 subfamily A member 4): biochemical pActivity 5.25
- CYP2C9 (cytochrome P450 family 2 subfamily C member 9): biochemical pActivity 5.75
- CACNA1I (calcium voltage-gated channel subunit alpha1 I): cellular pActivity 5.7
- CACNA1C (calcium voltage-gated channel subunit alpha1 C): cellular pActivity 5.19
- CYP2D6 (cytochrome P450 family 2 subfamily D member 6 (gene/pseudogene)): biochemical pActivity 4.36

Compound: PD128323
